Signature: Lymphoma_Edick05_70genes
Species: Homo sapiens
Database: GeneSigDB
Description: Supplementary Table 2.  70 Probe Sets Distinguished Patients Who Did Versus Did Not Develop Secondary Brain Tumors (Selected by Linear Discriminant Analysis)a  a permutation p value = 0.055.
b- symbolizes lower and + symbolizes higher mean expression in brain tumor patients relative to mean expression in non-brain tumor patients.

Tissue: Lymphoma
Study organism: Human
Platform: affy_HG-U95Av2
Source paper: PMID 15543619, SuppTable21

Genes (70):
- ARSL (arylsulfatase L)
- BCL7A (BAF chromatin remodeling complex subunit BCL7A)
- BCS1L (BCS1 ubiquinol-cytochrome c reductase complex chaperone)
- BRD8 (bromodomain containing 8)
- BUD23 (BUD23 rRNA methyltransferase and ribosome maturation factor)
- CASP1 (caspase 1)
- CASP6 (caspase 6)
- CCL25 (C-C motif chemokine ligand 25)
- CD1D (CD1d molecule)
- CFP (complement factor properdin)
- CHIT1 (chitinase 1)
- CHKB (choline kinase beta)
- COX11 (cytochrome c oxidase copper chaperone COX11)
- CPSF4 (cleavage and polyadenylation specific factor 4)
- CSNK1G2 (casein kinase 1 gamma 2)
- CYP1B1 (cytochrome P450 family 1 subfamily B member 1)
- DCAF7 (DDB1 and CUL4 associated factor 7)
- DDX27 (DEAD-box helicase 27)
- DIDO1 (death inducer-obliterator 1)
- DUSP11 (dual specificity phosphatase 11)
- E2F1 (E2F transcription factor 1)
- E2F5 (E2F transcription factor 5)
- EEF1AKMT3 (EEF1A lysine methyltransferase 3)
- EIF2S1 (eukaryotic translation initiation factor 2 subunit alpha)
- ERP29 (endoplasmic reticulum protein 29)
- ETV5 (ETS variant transcription factor 5)
- FLT3LG (fms related receptor tyrosine kinase 3 ligand)
- FYN (FYN proto-oncogene, Src family tyrosine kinase)
- GATA1 (GATA binding protein 1)
- GCN1 (GCN1 activator of EIF2AK4)
- GSTM1 (glutathione S-transferase mu 1)
- H2AC8 (H2A clustered histone 8)
- HIP1R (huntingtin interacting protein 1 related)
- HNRNPL (heterogeneous nuclear ribonucleoprotein L)
- IFRD1 (interferon related developmental regulator 1)
- ITPR3 (inositol 1,4,5-trisphosphate receptor type 3)
- KIAA0513 (KIAA0513)
- KIAA0586 (KIAA0586)
- KPNB1 (karyopherin subunit beta 1)
- LPIN2 (lipin 2)
- LRBA (LPS responsive beige-like anchor protein)
- MAPK9 (mitogen-activated protein kinase 9)
- MTMR9 (myotubularin related protein 9)
- MTOR (mechanistic target of rapamycin kinase)
- NFIC (nuclear factor I C)
- PIBF1 (progesterone immunomodulatory binding factor 1)
- PIGA (phosphatidylinositol glycan anchor biosynthesis class A)
- PIK3C2B (phosphatidylinositol-4-phosphate 3-kinase catalytic subunit type 2 beta)
- PIM2 (Pim-2 proto-oncogene, serine/threonine kinase)
- PINK1 (PTEN induced kinase 1)
- PREP (prolyl endopeptidase)
- PTDSS1 (phosphatidylserine synthase 1)
- RALGAPA1 (Ral GTPase activating protein catalytic subunit alpha 1)
- RANBP9 (RAN binding protein 9)
- RBM4B (RNA binding motif protein 4B)
- RUBCN (rubicon autophagy regulator)
- RXYLT1 (ribitol xylosyltransferase 1)
- S100A5 (S100 calcium binding protein A5)
- SIN3B (SIN3 transcription regulator family member B)
- SPHAR
- SPINT1 (serine peptidase inhibitor, Kunitz type 1)
- SPINT2 (serine peptidase inhibitor, Kunitz type 2)
- SRP72 (signal recognition particle 72)
- STAT4 (signal transducer and activator of transcription 4)
- SYNJ1 (synaptojanin 1)
- TBCC (tubulin folding cofactor C)
- TRIAP1 (TP53 regulated inhibitor of apoptosis 1)
- UROS (uroporphyrinogen III synthase)
- USF2 (upstream transcription factor 2, c-fos interacting)
- VEGFA (vascular endothelial growth factor A)
